Organism: Rattus norvegicus
Source: Gene Ontology annotations
Aspect: biological process
Evidence codes: IBA biological aspect of ancestor; IEA electronic annotation; ISO sequence orthology; ISS sequence or structural similarity

Genes annotated directly (13):
- Aurka (aurora kinase A): involved in, IBA
- Aurkc (aurora kinase C): involved in, IBA
- Aurkb (aurora kinase B): involved in, IBA
- Becn1 (beclin 1): involved in, ISS; IEA; ISO
- Pik3c3 (phosphatidylinositol 3-kinase, catalytic subunit type 3): involved in, ISS; IEA; ISO
- Klhl21 (kelch-like family member 21): involved in, ISS; IEA; ISO
- Atxn10 (ataxin 10): involved in, ISS; ISO
- Pdxp (pyridoxal phosphatase): involved in, ISS; ISO
- Zfyve26 (zinc finger FYVE-type containing 26): involved in, ISS; IBA; ISO
- Rab11fip4 (RAB11 family interacting protein 4): involved in, IBA; IEA; ISO
- Brca2 (BRCA2, DNA repair associated): acts upstream of or within, ISO
- Bcl2l1 (Bcl2-like 1): involved in, ISS; ISO
- Pin1 (peptidylprolyl cis/trans isomerase, NIMA-interacting 1): acts upstream of or within, ISO | involved in, IEA

Genes annotated directly: involved in, IEA; ISO (16):
Birc6, Calm1, Calm2, Calm3, Ccp110, Fsd1, Git1, Klhl13, Klhl9, Osgin1, Pik3r4, Plk3, Prc1, Rab11a, Setd2, Uvrag

Genes annotated directly: involved in, ISO (11):
Ahctf1, Bbs4, Ccdc66, Cetn2, Kif13a, Kif20a, Myo19, Nme4, Plk1, Rab11fip3, Sh3glb1

Genes annotated directly: involved in, IBA; ISO (4):
Entr1l3, Entr1l2, Entr1l1, Entr1

Further genes annotated to more specific terms (46):
Tex14, Prkce, Drd3, Pkn2, Gipc1, E2f7, Poldip2, Opn1mw, Rxfp3, E2f8, Ect2, Cul3, Wnk1, Chmp4c, Rhoa, Nup62, Chmp3, Kif14, Spast, Drd2, Kif3b, Vps4a, Exoc7, Tas1r2, Kif23,
Cit, Sstr5, Zfyve19, Cdc42, Cdc6, Kif20b, Ankrd53, Mrgprx2, Cspp1, Arf6, Or1a1b, Cxcr5, Cdc14a, Cenpv, Map10, Pkp4, Map9, Tas2r121, Cdc25b, Igf1r, Racgap1

GO term: regulation of cytokinesis
Any process that modulates the frequency, rate or extent of the division of the cytoplasm of a cell and its separation into two daughter cells.
Identifier: GO:0032465
Synonyms: regulation of cell cycle cytokinesis
Parent terms: is a regulation of cell cycle process; is a regulation of cell division
Regulates: regulates cytokinesis
Child terms with annotated genes: negative regulation of cytokinesis (7); positive regulation of cytokinesis (42); regulation of mitotic cytokinesis (12)
